Organism: Homo sapiens
Source: Rat Genome Database disease ontology annotations
Evidence codes: IAGP association of genotype and phenotype

Genes annotated directly (1):
- PFN1 (profilin 1): IAGP from OMIM; IAGP from ClinVar PMID:22801503; IAGP from ClinVar PMID:25741868; 1 more

Disease: amyotrophic lateral sclerosis type 18
An amyotrophic lateral sclerosis that has material basis in mutation in the PFN1 gene on chromosome 17.
Identifier: DOID:0060209
Synonyms: ALS18; amyotrophic lateral sclerosis 18; PFN1-RELATED CONDITION
Parent terms: is a amyotrophic lateral sclerosis
